Gene list: gpi anchor biosynthetic process
Species: Homo sapiens
Database: Harmonizome dataset GO Biological Process Annotations 2015
Description: The chemical reactions and pathways resulting in the formation of a glycosylphosphatidylinositol (GPI) anchor that attaches some membrane proteins to the lipid bilayer of the cell membrane. The phosphatidylinositol group is linked via the C-6 hydroxyl residue of inositol to a carbohydrate chain which is itself linked to the protein via an ethanolamine phosphate group, its amino group forming an amide linkage with the C-terminal carboxyl of the protein. Some GPI anchors have variants on this canonical linkage. (Gene Ontology, GO_0006506)
Link: http://amigo.geneontology.org/amigo/term/GO:0006506
Set type: biological process

Genes (20):
DPM3, PIGF, PIGB, PIGL, PIGG, PIGA, MPPE1, PIGU, PGAP3, PIGV, DPM2, PIGC, DPM1, PGAP2, PIGO, PIGH, CWH43, PYURF, PIGZ, PIGY
